# Subparafascicular nucleus, magnocellular part

Organism: Mus musculus (genes given as human orthologs)
Source: Harmonizome dataset Allen Brain Atlas Adult Mouse Brain Tissue Gene Expression Profiles
Set type: tissue
Association: gene-tissue associations by differential expression of gene across tissues
Measurement: gene expression by in situ hybridization

High expression (676):
SLC22A16, SDHAF3, GPKOW, GC, EFL1, CPXCR1, GYS2, MMP20, PTK6, SCGB1A1, IQCK, USP35, TECTA, AKNAD1, TAL2, AK2, ZNF639, DPEP2, KLF6, MLYCD, LBR, ZNF428, EBPL, GJB3, PARD6A,
LSM1, LRRC71, MAGEE2, IFIT1, TUBGCP5, LRRC72, MED11, TMEM200A, PGK2, ILDR1, STAG1, PPM1N, IDS, LCN8, LIPN, MTX2, ALK, LRCOL1, IL12A, UBE2E3, QRICH2, RAD50, CXorf65, ZFR2, FARP1,
PHF20, PIGV, LRRC8B, CIB3, ARHGAP19, NHLRC2, SLC26A9, RASL12, ZNF778, MRGPRD, NOXRED1, TRMT10C, ARHGAP6, ABHD8, TMTC4, CHAF1B, DDX20, SLC26A3, REG1B, BLOC1S2, ADAM21, SIRT4, TKTL1, B3GNT7, ZMYND19,
GATC, IFI35, DCSTAMP, PGAP1, ATAD5, BEND7, DOP1A, ADAM30, ADGB, SLC15A1, ABHD16B, GUCY2F, CEP152, PCDHA4, BANK1, ZNF773, HSPA13, PTPN11, GASK1A, GPALPP1, IFITM3, MSR1, BIRC3, PRKD1, MEPE,
SPEM2, GLI1, FGFRL1, TIMD4, CSPP1, OIT3, OR14J1, CCNC, OXSR1, IRF8, CUTC, SLC37A1, MS4A8, TGDS, RIC1, CUBN, SART1, STYXL2, CFAP97, MCRIP1, NMUR2, CCL4, LCP2, NOX4, CHST3,
SLC10A6, PLA2R1, BNIP1, THAP4, PCYT1A, TCEAL7, KCTD21, EMP1, CCDC68, ATP7A, SULT1C2, CCDC38, GABPB1, CST5, MECP2, PTER, SRSF3, SETDB1, TRMU, FAM50A, CDC7, SPZ1, VGLL1, FAM161A, OR52B2,
HSPH1, NXPH1, TMEM222, C1orf210, FGF16, HPDL, TNFSF18, ZNF592, SYDE2, PAXX, HSPG2, AKR1E2, TMPO, DOHH, RNF223, PYY, ARMCX1, MALL, CBLN4, XCR1, DDHD1, DLGAP5, TLE5, MAPK1IP1L, CACNA2D4,
NDC80, MAP2K3, MAU2, CASP6, USP22, AUNIP, BBS4, PLEKHH2, HDAC9, PRKAR1B, MBOAT7, C5orf46, ZNF23, FGL1, BMERB1, ZNF595, IPO9, KREMEN2, MIS18BP1, SASH1, SPMAP1, CRACR2B, ZNF14, DDX28, DNAH7,
RABL2A, KIAA1328, FZD9, TTC19, ATRIP, CPA4, GGN, RSPH3, GGNBP2, CFAP107, LAT, FAM3C, GALNS, SPEN, ZNF18, ENAM, RECQL4, USP29, CRADD, DYNC2H1, EEF1G, ASPM, KLF2, SLC38A12, CDHR2,
CFAP100, SCAP, AGBL3, ELF1, BRCA1, SERPINA12, PITX2, CAPN13, LTBP1, CDC14A, VPS72, PCDHA3, PKD2L2, KLRD1, SPRYD7, TRA2B, HGD, CIB2, BTLA, TFR2, ACMSD, RAB9A, LRRC24, ORC2, PLK4,
AKR7A2, SPG7, LIF, CTPS1, C14orf180, SERPINB4, CREBZF, PHLPP2, CES5A, HMX3, DEDD, FGF5, NPHS2, MMP1, TDP1, AMBN, TSR2, TRARG1, KLKB1, GALK2, IFNLR1, AGXT2, CLEC1B, LTAP1, SENP7,
BDNF, LRIT2, RMDN2, DDX55, PTGER1, KIF6, KDM2A, ZNF394, PCDHB11, SETD4, NPHS1, CFAP77, CSF2RA, VAPB, SRPK3, GLRA3, SCEL, CYTH4, WFDC8, ADCYAP1, RTRAF, SH3GL3, CNFN, CERS5, CCR4,
AMDHD2, CLRN1, UBQLNL, FAIM, QRFPR, ZFP92, LSS, SLF1, GDAP2, AMN, PCDHA11, RIMKLB, ATAD2B, TM2D3, ODAD4, PLD5, EPB41L4A, RNASEL, LHFPL2, TM4SF20, CMIP, ADAMTS2, RAB3C, STXBP4, PRPS1L1,
TDRD7, C8orf76, PILRA, SMAD5, TBC1D19, L3MBTL1, TRIP6, TEX47, SLITRK6, RPAIN, RGS17, MTHFS, TAS2R41, EPPIN-WFDC6, SLC5A8, IQCB1, RCHY1, HSPA12B, FFAR2, CLIP2, COL4A1, OR7A17, TMEM54, CENPK, SUFU,
TLR9, PCDHA7, NEU4, ZFYVE16, PRSS50, THOC5, B3GNT1, MOCS3, ZNF551, CLEC12A, POT1, ARRDC3, SLC39A8, LRP1B, LAMP3, GPR153, ZAP70, NR2E1, PRKAA2, XIRP2, KMT2E, SELP, PRDX4, FOXJ2, MAST1,
CTXN2, FAM3B, PTPRH, OR6N1, EXOC1, TMPRSS11E, PRPF40B, RASL11A, SEC61G, MEOX2, LRRC14, BNIP2, LTO1, TM7SF3, FCGR2B, LKAAEAR1, EHMT2, AGRN, GHRL, GLB1L, OR13C8, CFAP161, AMD1, GPR179, TMEM266,
ATG5, HGH1, SPAG16, DNHD1, ADGRF5, SAMD15, SLC16A5, CTNNA3, CASTOR2, GLOD4, SNAPC1, TENT5D, CCDC15, CD69, TRPV1, PFDN5, PRSS36, PREX1, SH2D7, HEPACAM2, STAT6, EHMT1, PTPN14, HJV, EPB41L4B,
NSUN6, KDELR2, TAS1R1, MPZL3, PPP2R3A, SNX29, SP4, IRAG1, MARCHF3, GSK3B, PLA2G1B, CYP2C9, TBC1D14, NHEJ1, CACNG4, GP1BB, TRAF3IP2, ZMYND15, BIK, HSD17B6, PEX2, GPR146, COL4A2, ANKRD23, BMX,
PLXNB3, MGST2, HACD1, PRKAA1, SCRN1, MORC3, HAUS6, FANCL, CHCHD1, ABCC5, FAM181B, CYP3A7, JAG1, ZNF286A, YIPF7, ASL, TPO, ANKRD34C, ADRA2A, SORCS1, IL4R, DNLZ, SERGEF, NUP210, TPH1,
USP53, PRSS37, ATAD3A, OR3A3, HMMR, GABRA4, SLC2A9, CTLA4, IL6R, PSMG1, LRRC63, SAA2-SAA4, GJD4, SLC13A5, DCTN4, KRTDAP, PIANP, AASDHPPT, CDH20, AXIN2, EDNRA, ZPBP, EPGN, OBI1, ZNF692,
TRMT1, SPIC, LTA4H, CYTIP, PCDHA10, NTN4, DENND1B, SLC35B1, POU2AF2, PLCXD2, RAPSN, PACC1, CYS1, GATA5, EEF2KMT, CRYL1, CCDC90B, SIK3, MAGEH1, EXOSC10, KCNQ1, CHD1L, ZFP90, EQTN, CCDC171,
CEACAM19, DPYSL5, MVK, EGLN3, NENF, PARD6B, SPAG6, SMARCA5, ZNF43, KLHL36, CEACAM20, TBX21, ITGAE, CAPN7, CCL24, ICA1L, STIL, SLC39A9, SUCO, MMGT1, MAD1L1, NUP155, ZDHHC22, CEP68, NOS3,
TTC5, RPS27L, TEDDM1, CCDC138, PAM, DNAH5, HDGFL3, OR51S1, HACD4, MYL9, ALDOB, ADAM7, GUCD1, EID2B, POSTN, CD83, SLC29A1, DERL2, FXYD7, PILRB, ZNF579, SPOCK1, MCM3, MYADML2, MIEF2,
CNOT2, DSG3, PNOC, RP1L1, GLT6D1, MYNN, SERPINB8, OOEP, SLC1A6, PUS7, CREBRF, POLK, NTNG1, CYBB, NSG2, CCT7, NTPCR, SYNGR1, NXPE2, GPR19, SLC10A5, EBF3, DNAI3, BCLAF1, CYLD,
KCNH8, KLHL14, SNX33, CISH, DYNLRB1, CBLN2, ASB7, IL10RB, MAN2B2, RASSF9, ST6GAL2, PLB1, TMED7, DTYMK, ZP3, TH, TPST1, CNN2, ATE1, GDPD2, SLC10A1, MGST3, NHLH2, CRYBA2, SLC13A2,
KANSL3, OPRM1, SH2B2, ZSWIM6, AJUBA, SPIDR, BNIPL, MYD88, EIF2B3, DNAJB9, CIMAP1D, HEXD, SDC2, OR4Q3, ZNF423, OXNAD1, SIGLECL1, SPATA24, CNTNAP4, NIPAL3, SCN7A, HTT, NUDT18, YY1, COLGALT1,
TINF2, OR10Q1, SEC24D, TBC1D21, C22orf23, PLEKHG1, SEPTIN10, TRO, LRTM2, ZNF569, PDCD1, ADAMTS16, TPD52, SLC8B1, GPR15, RRM2, ERICH3, CRELD1, SPSB3, REST, C8orf74, PPAT, GK, ARHGEF28, PRKRIP1,
LEFTY2

Low expression (602):
C11orf86, METTL24, MRPL24, TRMT13, EXOC2, C1QTNF3, MANBAL, GPR143, DMRT2, DPP3, APOB, PRDX6, CDH26, DHDH, ROBO4, CYP4A11, PRADC1, ZBTB35, PRSS27, AHDC1, FOXF1, MZT1, TMEM213, INAVA, UPK2,
GRXCR1, PPIL6, VPS13C, CD3D, TST, ADAMTSL5, OSTF1, CCL22, UBAC1, CBY2, SMCO2, PSKH1, HSPB2, ZNF469, FOXS1, THOC2, C3orf62, ZNF174, BLZF1, NLRP6, TAAR2, ZC3H18, CD8A, SEPTIN6, HOXD4,
RIBC1, GPR152, RNF19A, HOXB2, ADGRG7, TMC5, NUP37, LOC646862, RRAGD, LZTS2, DCHS1, E2F8, RPS18, LOC728763, RFX2, HTR3B, VWA3B, DTWD1, MMP8, ADAD1, ZBTB26, DUSP29, ARV1, RCOR1, ATP6V0D2,
TMEM140, OCSTAMP, FIRRM, GYPC, RNF4, POFUT1, RADX, EDEM2, IL23A, CPN1, CD70, TKTL2, C3, NPPC, CRYGB, PROS1, MTHFD1L, SLCO5A1, KLC3, ELP4, TNFSF12, SF3B3, TTC28, MAB21L4, C8A,
SPTB, PEBP4, FREM1, MBD3, ACOT9, S100A14, CPS1, TMEM135, ZNF282, TGIF2, C1orf162, ZFAND4, MOV10L1, NIPA2, SLC2A8, GDNF, RASSF7, TRPC6, POLD3, FAAP24, GPHB5, BAZ1A, TMEM37, VSIG1, GPBAR1,
SAXO2, HAUS3, COL20A1, LRCH4, B9D1, SLC9A9, CMTM3, SLC4A11, MAX, FGD4, KCNK6, NKAIN3, POLR2E, PRSS22, FAM78A, CIITA, PIN4, ITGA6, NDST3, GSTM5, ZNG1A, CCDC166, NEIL3, C1QTNF5, RTN4RL2,
SWSAP1, APOA2, RBPMS, KDM7A, TTR, CNGA1, ZNF800, BORCS6, MFAP1, PFDN1, TOMM40, B4GALT2, C8orf33, MAD2L1, CLN8, RBM47, SVIL, MEGF10, ITPRIPL1, KRT25, ADRA1D, GUCA1B, MEX3A, MTMR9, MOB3C,
USP46, INSRR, SH3BGRL, HDAC1, SLC22A25, SMARCC1, ZBP1, MFSD8, CSRNP1, SLC30A8, KLHL20, MZB1, CERS6, METTL13, ZNF710, CALR3, ACSM4, LIFR, TOMM70, POLA2, FKBP7, SPECC1, TOR3A, ICE2, DHRS7,
TTC36, HLA-A, TBX19, SLC10A3, MRGPRX1, GPR18, ZNF648, NCOA2, OR1L8, SCMH1, TADA1, BCL2L15, FLNC, STAB2, CXCR2, LCLAT1, KLK8, THAP11, IGFN1, COX6B2, ARFRP1, KLRG2, PHLDA2, GFRA4, MYCT1,
ITPA, CD36, NASP, ENPEP, TES, PDCD11, NR6A1, BCL2L11, ALOX12B, SSMEM1, ANKAR, STYK1, NAPA, RNF40, METTL14, TIPE2, PADI3, GTF2E2, ZNF296, PGGT1B, KLB, MRPL33, MAPKAPK3, DPT, MYBPHL,
TOM1L1, UFM1, HMGCL, SMIM8, ZC3HC1, HSD3B1, HTR5A, TPPP2, CCHCR1, TBC1D32, ANXA6, LMNB2, MRPL46, WDR59, TUFT1, SF3B5, TMEM178A, SRD5A2, ZDHHC3, MED26, OR6B1, OXA1L, MIOX, ATF6, LSM4,
SAXO4, ARHGAP10, GNA13, RUNX1T1, PCDHGA3, UBE2I, CSTF1, DIO3, NFXL1, PI16, TXLNA, SMCR8, CANT1, NXN, TGM1, STARD13, PABPN1L, CIZ1, SARM1, GPR34, CFAP184, FILIP1L, RBM46, APBA2, GRAMD2A,
CD226, C1orf53, PHTF1, IGFALS, CYB5D2, MORC4, SUCNR1, EYA1, XPOT, NAIF1, NIBAN2, INTS6L, ARL13B, NDUFB3, ING4, CNTF, FBXO47, CCR1, HNF1B, IKZF2, DCPS, KLHL15, GCM1, CISD3, POLR2G,
SPTY2D1, CHST15, C1QBP, RIN3, CHLSN, RPA3, KDM2B, KRT27, SEC16B, PGD, LAMC3, NEU2, HAO1, NFKBIB, FNDC3B, PYCR1, TRIM60, CDV3, PLAG1, EPB41L1, CENPO, TAMM41, ACE2, GALNT4, PARPBP,
KLHDC1, UGP2, PGM5, HMG20B, R3HCC1L, ERF, SSTR3, CTU1, RASA3, DCUN1D3, TMEM218, GARIN2, MYO1F, ZBTB45, RASL11B, FAABTP, KLHL27, SIGMAR1, COMMD2, DFFA, PKIG, ZNF770, NEUROD2, ARHGAP9, CCND3,
WDR76, MYOC, DUOXA2, FCSK, MYO5B, SPATA3, MOB1B, S100A3, C12orf42, SP6, SYNGR4, CCDC34, ENTPD7, PGAP3, KLHL28, C8B, TRH, CD300E, RAB19, HSPA14, FAM228B, AMPD1, WDR73, TRMT9B, FRS2,
MLLT6, ZC3H4, CALN1, ABCB6, PIK3R6, GBGT1, SCAMP2, DMAC1, USH1C, ABCA6, OTUD6B, KIF2B, POLDIP2, DPH1, C1orf35, SEC14L3, PHOSPHO1, SPON2, CIMIP2B, MS4A6A, GTF2A1, SMC6, SLC7A2, C1orf115, GPR174,
TMEM144, UBE2D2, ZNF711, CFAP119, IFT54, YIPF1, MVP, YRDC, NDUFA8, TXLNB, IRAG2, RAB3IP, C11orf24, ZNF775, RNF10, LEFTY1, ZC3HAV1, PRDM16, SF3B4, OLFML2B, UBE2R2, ENTR1, MARK3, GMPPB, ERLIN2,
RASGRP4, IAPP, MCEE, TCEAL5, NUP214, GTSF1L, RRP36, C1QTNF12, RAB11B, RARB, ABHD2, B2M, SYAP1, HOXB5, ALOX12, ADRB2, TMEM45A, STK40, GID4, DESI2, GLMP, PHF21A, GAL3ST4, EMILIN3, MDK,
PRRG2, MTX1, MYO6, CHDH, TMEM88, SPEF2, NUFIP1, NEK6, ADIPOR1, SLC25A20, PI15, IRF2BPL, RBP1, MICU1, KCNG1, ECRG4, OAZ2, PAPOLA, CCDC102A, ME2, TTC9, CDKL3, JMJD1C, LZTS1, DNAH14,
EIF1AX, EVC2, PRSS46P, ACTRT2, LRRC1, THAP12, ABCC1, DDX46, HES2, PPP6R1, RPS6KA1, PSEN2, SERPINA7, CUL2, RBPJL, CKM, A4GNT, MCL1, DQX1, PRPF8, RNF181, THRSP, TXNL4A, KIF20A, CFLAR,
APOL2, GRK1, RAB5IF, JARID2, HMX2, ZNF623, PTGIR, MRPL55, LPAR5, OLFM4, TLCD3A, USB1, CRB2, PLEC, PLEKHO1, KANK2, SOST, CHRAC1, ZCCHC8, SIRPB1, SLC16A1, UGGT1, PRKD2, RPS20, CCDC14,
GULP1, IGF2BP3, G2E3, DTX3L, IP6K3, CD79A, PSMB8, POP5, TPRG1, LRRC38, CPLX4, MRPS21, SLC35G1, SLC25A53, HTRA1, CFAP91, TREH, THAP7, GBP4, TG, PGCKA1, PSRC1, IGF2BP2, PELP1, ZZZ3,
NIFK, RNASEH2A, ZSCAN30, TSLIG3A, UPK1B, PLA2G2C, EIF1AD, NLRX1, DEPP1, DAB2, UGT2B7, C19orf18, ACER3, KIF17, SOX30, UBA1, ISL2, GPR84, SNX4, FGB, EVPL, GPD1, HBP1, IL2RA, HTR4,
BTG3, PLAAT3
